ZNF391 (Homo sapiens): relations recorded in curated interaction databases

ZNF391 interacts with AGTRAP (BioGRID) [PMID 25416956]; ARL6IP1 (BioGRID) [PMID 25416956]; CMTM5 (BioGRID) [PMID 25416956]; LDAF1 (BioGRID) [PMID 25416956]; PTEN (BioGRID) [PMID 30631154]; RNF31 (BioGRID) [PMID 27545878]; RTN3 (BioGRID) [PMID 25416956].